Organism: Homo sapiens
Source: Harmonizome dataset GeneRIF Biological Term Annotations
Set type: biological term
Association: gene-biological term associations from literature-supported statements describing functions of genes
Measurement: association by literature curation

Genes (172):
ABCA1, ABCB1, ABCB4, ABL1, ACP1, ADIPOQ, AGT, AKAP12, AKT1, APOA1, APOC1, APOE, APP, APPBP2, AQP2, ARF3, ARL8A, ATP7A, ATP7B, BAX, BCL2L1, BDNF, BMPR2, BRCA1, CAMP,
CASP9, CCR7, CD36, CD4, CD82, CDH1, CDK5R1, CDKN1B, CETP, CFTR, CHGA, CLTA, CLU, CTNNB1, CTNND1, CXCL12, CXCR4, DHX32, DHX9, DIABLO, DMBT1, EGF, EGFR, ERBB2, ESR1,
F11R, FAS, FBL, FGF14, GALNT1, GJA1, HAMP, HDGF, HK1, HK2, HNRNPA1, HSPA5, HSPD1, IFNG, ITGA5, ITGB1, JPH2, JUP, KLRC2, KLRD1, LCAT, LEP, LGALS1, LMAN1, LMNA,
LMNB1, LRRK2, MAD2L2, MAP3K1, MAP3K2, MAPK1, MAPT, MAVS, MFN1, MS4A1, MSH3, MSN, NCBP1, NOS1AP, NPM1, NPPB, NR3C2, OCLN, ORAI1, PCNA, PDE4A, PDGFA, PDGFB, PHLPP1, PIN1,
PLA2G4A, PLAAT4, PLAU, PLAUR, PLG, POU1F1, PPARA, PRKACA, PRKCA, PRKG1, PRNP, PSEN1, PTK2, PTPRB, PTPRC, PXN, PYCARD, RAB5A, RAB7A, RABAC1, RAD51, RAF1, RAP1A, RAPGEF3, RETN,
RHOA, RIPK1, RMDN3, RTN1, RUNX1, RUNX1T1, S100A11, SCN8A, SCRIB, SDC1, SDC4, SELENOP, SELL, SELPLG, SENP3, SIRT1, SLC22A6, SLC22A9, SLC39A7, SLC40A1, SMAD1, SMN1, SNCA, SOCS1, SRSF3,
STIM1, SUMO2, TARDBP, TBP, TJP1, TLR4, TNF, TNFRSF10A, TNFRSF10B, TNFSF10, TNPO1, TNPO2, TOR1A, TRIM21, TUB, TULP1, VCP, WASF1, WWOX, XPO1, XRCC5, XRCC6

Gene list: redistribution
